dol-P-Man:Man(7)GlcNAc(2)-PP-Dol alpha-1,6-mannosyltransferase activity
Aspergillus nidulans FGSC A4, Gene Ontology annotations

Catalysis of the reaction: an alpha-D-Man-(1->2)-alpha-D-Man-(1->2)-alpha-D-Man-(1->3)-[alpha-D-Man-(1->2)-alpha-D-Man-(1->3)-alpha-D-Man-(1->6)]-beta-D-Man-(1->4)-beta-D-GlcNAc-(1->4)-alpha-D-GlcNAc-diphospho-di-trans,poly-cis-dolichol + a di-trans,poly-cis-dolichyl beta-D-mannosyl phosphate = an alpha-D-Man-(1->2)-alpha-D-Man-(1->2)-alpha-D-Man-(1->3)-[alpha-D-Man-(1->2)-alpha-D-Man-(1->3)-[alpha-D-Man-(1->6)]-alpha-D-Man-(1->6)]-beta-D-Man-(1->4)-beta-D-GlcNAc-(1->4)-alpha-D-GlcNAc-diphospho-di-trans,poly-cis-dolichol + a di-trans,poly-cis-dolichyl phosphate + H+.

Identifier: GO:0052917
Synonyms: dolichyl-P-mannose:Man(7)GlcNAc(2)-PP-dolichyl mannosyltransferase activity; dolichyl-pyrophosphate Man7GlcNAc2 alpha-1,6-mannosyltransferase activity
Parent terms: is a alpha-1,6-mannosyltransferase activity; is a GlcNAc(2)-PP-Dol mannosyltransferase activity
Aspect: molecular function
Evidence codes: IEA electronic annotation

Genes annotated directly (1):
- ANIA_03588 (dolichyl-P-Man:Man(7)GlcNAc(2)-PP-dolichol alpha-1,6-mannosyltransferase): enables, IEA
